GO term: contact inhibition
Species: Gallus gallus
Database: Gene Ontology annotations
Description: The series of events in which information about the density of cells in a population is received by direct cell-cell contact and is converted into a molecular signal, resulting in the cessation of cell growth or proliferation.
Identifier: GO:0060242
Parent terms: is a detection of cell density
Child terms with annotated genes: negative regulation of cell growth involved in contact inhibition (2); negative regulation of cell proliferation involved in contact inhibition (2)
Aspect: biological process
Evidence codes: IEA electronic annotation

Genes annotated directly (1):
- SMO (smoothened, frizzled class receptor): involved in, IEA

Further genes annotated to more specific terms (4):
LATS2 CDHR2 FAP PAK1
